BL1684 (BUB3)
Homo sapiens, Harmonizome dataset NURSA Protein Complexes

Set type: protein complex
Association: protein-protein complex associations by identification of protein in complex recovered using IP-MS
Measurement: protein complex by immuno-precipitation followed by mass spectrometry

Genes (258):
ACLY, ACTB, ACTC1, ACTL6A, ADD1, ADD3, ADNP, AHCTF1, AHNAK, ALDOA, ANKRD52, ANLN, ANXA2, AP3S1, ARFGAP3, ARHGEF2, ATF7, ATG3, ATRX, C12orf57, C1orf226, C4B, CAMSAP2, CCAR2, CCT6A,
CCT8, CEP170, CHD4, CHD8, CHERP, CKAP5, CLASP1, CLASP2, CLTC, CNOT1, CNOT11, CNOT2, CNOT3, CNOT9, COIL, COLGALT1, COPZ1, DAXX, DCD, DDB1, DDIT4, DDX17, DDX39A, DDX3X, DDX46,
DDX5, DDX52, DHX9, DIAPH3, DIDO1, DMXL1, DNAJA1, DSG1, DSP, DYNC1H1, EEF1A1, EEF1A2, EEF1G, EIF2S1, EIF4A2, EIF4A3, EIF4G1, ELAVL1, ELOA, EP400, EPRS1, EXOSC6, FASN, FHL3, FLNA,
FLYWCH2, GAPDH, GATAD2A, GATAD2B, GTF2I, GTF3C2, H2AC8, H2BC10, H4C16, HCFC1, HDLBP, HEATR3, HLTF, HNRNPA1, HNRNPA2B1, HNRNPF, HNRNPK, HNRNPM, HNRNPR, HNRNPU, HSP90AA1, HSP90AB1, HSP90B1, HSPA1B, HSPA1L,
HSPA2, HSPA5, HSPA6, HSPA8, HSPA9, HSPB1, HSPD1, HUWE1, IARS1, ILF2, INF2, INPP1, INTS4, IQGAP1, KHDRBS1, KIF20A, KIF23, KIF2C, KIFC1, KPNB1, LDLRAP1, LMNA, LYZ, MAD1L1, MAGED2,
MAP2K7, MARS1, MATR3, MBD3, MEF2A, MKI67, MLH1, MRPL39, MSH6, MTA2, MVP, MYH9, MYO18A, NACA, NACC1, NCAPD2, NCAPG, NDRG1, NELFA, NFRKB, NOLC1, NOP58, NOP9, NOS1AP, NPM1,
NUCLEOLIN, NUMA1, NUP153, NUP155, OSBPL3, OSBPL6, PARP1, PATL1, PCBP1, PCBP2, PDS5A, PHF8, PIAS2, PLEC, PLOD1, PLOD3, PMS1, PNO1, POLDIP3, PPP6C, PPP6R2, PPP6R3, PRDX2, PRDX3, PRKDC,
PRPF40A, PRPF8, PRRC2C, PTBP1, PUM1, RACGAP1, RANBP2, RAVER1, RBBP5, RBM14, RBM39, RFC1, RFC2, RFC3, RFC4, RFC5, RFX5, RGPD3, RIF1, RPL10A, RPL11, RPL5, RPL7, RPL7A, RPLP0,
RPRD2, RPS13, RPS27A, RPS8, RRM2, RUVBL2, RXRB, SCAF4, SCAF8, SCRIB, SEPTIN2, SEPTIN7, SEPTIN9, SF3B1, SLTM, SMARCA1, SMARCC2, SMC1A, SMC2, SMC3, SMC4, SNRNP200, SP1, SPTAN1, SPTBN1,
SRRM2, SYDE1, SYMPK, TAF10, TANC1, TARDBP, TCEAL4, TCOF1, TMPO, TOP2A, TOP2B, TPR, TRIM28, TRIP13, TTK, TUBA1B, TUBA1C, TUBA3E, TUBB, TUBB2A, TUBB4B, TUBB6, U2AF1, U2SURP, UBAP2L,
VIM, WDR5, WDR7, XRCC6, YWHAB, ZMYND8, ZNF507, ZNF667
